mitotic recombination: absent
Saccharomyces cerevisiae S288C, Saccharomyces Genome Database phenotype annotations

Measures of the rate of recombination or total recombination observed during the mitotic cell cycle.

Genes whose perturbation gives this phenotype (1):
- RAD3 (TFIIH/NER complex ATP-dependent 5'-3' DNA helicase subunit RAD3): reduction of function, homozygous diploid, UV (<10J/m2) PMID:3897851
